GO term: mitochondrial outer membrane fusion
Species: Mus musculus
Database: Gene Ontology annotations
Description: The membrane organization process that joins two mitochondrial outer membranes to form a single membrane.
Identifier: GO:1990626
Synonyms: mitochondrion outer membrane fusion
Parent terms: is a outer mitochondrial membrane organization; part of mitochondrial fusion
Aspect: biological process
Evidence codes: IEA electronic annotation; ISO sequence orthology; ISS sequence or structural similarity

Genes annotated directly (1):
- Nme3 (NME/NM23 nucleoside diphosphate kinase 3): involved in, ISS; IEA; ISO
